Organism: Bos taurus
Source: Gene Ontology annotations
Aspect: biological process
Evidence codes: IEA electronic annotation

Genes annotated directly (1):
- F2RL1 (F2R like trypsin receptor 1): involved in, IEA

GO term: positive regulation of eosinophil degranulation
Any process that activates or increases the frequency, rate or extent of eosinophil degranulation.
Identifier: GO:0043311
Synonyms: positive regulation of eosinophil granule exocytosis; up regulation of eosinophil degranulation; up-regulation of eosinophil degranulation; upregulation of eosinophil degranulation
Parent terms: is a positive regulation of myeloid leukocyte mediated immunity; is a positive regulation of leukocyte degranulation; is a regulation of eosinophil degranulation; is a positive regulation of immune response
Regulates: positively regulates eosinophil degranulation
